Organism: Danio rerio
Source: Alliance of Genome Resources disease annotations
Evidence codes: IEA electronic annotation

Associated genes (2):
- gad1a (glutamate decarboxylase 1a): implicated via orthology, IEA based on unc-25 (Cel)
- gad1b (glutamate decarboxylase 1b): implicated via orthology, IEA based on unc-25 (Cel)

Further genes annotated to more specific terms (13):
ap4e1, wdr45b, ap4b1, ap4s1, ap4m1, hpdl, sec31a, add3a, add3b, sec31b, kank1a, add1, kank1b

Disease: spastic cerebral palsy
A cerebral palsy that is caused by damage in the outer layer of the brain, the cerebral cortex, which results in increased tone, or tension, in a muscle causing abnormal movements.
Identifier: DOID:0050669
Synonyms: spastic cerebral palsies
Parent terms: is a cerebral palsy
Child terms with annotated genes: spastic quadriplegic cerebral palsy (13)
